Set: MCF7 Cytosol Unclassified 30609389
Species: Homo sapiens
Database: Enrichr library SubCell BarCode
Set type: proteins located in a subcellular compartment
Resource: http://www.subcellbarcode.org/

Genes (2870):
A1BG, AAGAB, AAK1, AAMP, AAR2, AARSD1, AASDHPPT, ABCA7, ABCB4, ABCE1, ABCF2, ABCF3, ABHD14B, ABHD4, ABI1, ABI2, ABL2, ABLIM2, ABTB2, ACACA, ACAP3, ACBD3, ACBD6, ACCS, ACD,
ACLY, ACO1, ACOT4, ACOT7, ACP1, ACTA1, ACTB, ACTBL2, ACTG1, ACTL6A, ACTMAP, ACTN2, ACTN3, ACTR10, ACTR1B, ACTR3B, ACY1, ACYP1, ACYP2, ADA, ADAT3, ADCY10, ADD1, ADD3, ADGRG2,
ADH5, ADI1, ADIRF, ADISSP, ADK, ADO, ADPRS, ADRM1, ADSL, ADSS2, AFAP1L2, AFF3, AFM, AFTPH, AGAP1, AGAP2, AGAP3, AGFG1, AGFG2, AGL, AHCY, AHCYL1, AHCYL2, AHI1, AHSG,
AIDA, AIF1L, AIMP1, AIMP2, AIP, AIRIM, AJUBA, AK1, AKAP10, AKAP12, AKR1A1, AKR1B10, AKR1C3, AKR7A2, AKT1, AKT1S1, AKT2, AKTIP, ALAD, ALB, ALDH16A1, ALDH3A1, ALDH7A1, ALDOA, ALG13,
ALKBH3, ALKBH4, ALKBH6, ALKBH8, ALMS1, ALOXE3, ALS2CL, AMD1, AMDHD2, AMMECR1, AMOTL2, AMPD2, AMPD3, AMZ1, AMZ2, ANAPC1, ANAPC11, ANAPC15, ANAPC16, ANAPC2, ANAPC4, ANAPC5, ANK1, ANK2, ANK3,
ANKFY1, ANKRA2, ANKRD13A, ANKRD13B, ANKRD13D, ANKRD16, ANKRD17, ANKRD26, ANKRD36C, ANKRD39, ANKRD40, ANKRD49, ANKRD52, ANKRD54, ANKRD9, ANKS1A, ANKS6, ANKZF1, ANXA11, ANXA2, ANXA3, ANXA4, AP1B1, AP1S2, AP1S3,
AP3B2, AP3M2, AP3S2, AP4B1, AP4M1, AP4S1, AP5B1, AP5M1, AP5S1, AP5Z1, APAF1, APBA1, APBA2, APBB2, APC, APCS, APEH, APEX2, APIP, APOA1, APOA2, APOA4, APOB, APOH, APPBP2,
APPL2, APRT, AR, ARAF, ARAP1, ARAP2, ARF4, ARF5, ARFGAP1, ARFGEF2, ARFIP1, ARFIP2, ARHGAP1, ARHGAP10, ARHGAP12, ARHGAP17, ARHGAP18, ARHGAP24, ARHGAP26, ARHGAP29, ARHGAP44, ARHGAP5, ARHGDIB, ARHGEF1, ARHGEF10,
ARHGEF11, ARHGEF12, ARHGEF16, ARHGEF19, ARHGEF2, ARHGEF28, ARHGEF35, ARHGEF7, ARIH1, ARIH2, ARL14EP, ARL2, ARL2BP, ARL3, ARMC7, ARMC8, ARMCX5, ARMH3, ARPC1A, ARPC3, ARPC5, ARR3, ARRB1, ARRB2, AS3MT,
ASB1, ASB13, ASB6, ASB9, ASCC1, ASCC2, ASCC3, ASL, ASMTL, ASNS, ASNSD1, ASRGL1, ASS1, ATAT1, ATG10, ATG101, ATG12, ATG13, ATG14, ATG16L1, ATG2A, ATG3, ATG4B, ATG4C, ATOX1,
ATP4A, ATP6V1B1, ATP6V1B2, ATP6V1D, ATP6V1G1, ATP6V1H, ATXN10, ATXN2L, ATXN3, ATXN7, ATXN7L3B, AURKA, AXIN1, AZGP1, AZI2, AZIN1, BABAM1, BABAM2, BACH1, BAG3, BAG4, BAG5, BAG6, BAIAP2L1, BBLN,
BBS2, BBS9, BCAR1, BCAS1, BCAS4, BCDIN3D, BCL10, BCL3, BECN1, BICD2, BID, BIN1, BIRC2, BKGD, BLMH, BLOC1S2, BLOC1S3, BLOC1S4, BLOC1S5, BLOC1S6, BLTP3B, BLVRA, BMPER, BNIP2, BOD1,
BOLA1, BORA, BPGM, BPNT1, BRAF, BRAP, BRAT1, BRCC3, BRIP1, BRK1, BROX, BRSK2, BSDC1, BTBD7, BTBD8, BTG1, BUB1, BUB1B, BZW1, C10orf88, C11orf68, C12orf57, C15orf40, C16orf96, C17orf75,
C1orf116, C1orf198, C1orf50, C1orf53, C1orf74, C1QB, C1R, C1S, C21orf91, C2CD5, C2orf69, C2orf76, C3, C3orf38, C4BPA, C4BPB, C4orf33, C4orf46, C5, C5orf34, C6, C6orf62, C7, C8A, C9,
C9orf40, C9orf72, CA2, CA8, CAB39, CAB39L, CACNB3, CACYBP, CAD, CADPS2, CALB1, CALCOCO1, CALCOCO2, CALML3, CALML5, CAMK1D, CAMK2B, CAMK2G, CAMK2N1, CAMKK1, CAMKK2, CAMSAP1, CAMSAP2, CAMSAP3, CAND1,
CAND2, CAPG, CAPN13, CAPN15, CAPN9, CAPNS1, CAPS, CAPZA1, CAPZA2, CAPZB, CARD10, CARD8, CARHSP1, CARM1, CARMIL1, CARMIL2, CARS1, CASKIN1, CASP2, CASP6, CASP8, CASP9, CBFB, CBLB, CBR1,
CBR3, CBY1, CC2D1A, CC2D1B, CCDC102A, CCDC122, CCDC124, CCDC170, CCDC22, CCDC28A, CCDC32, CCDC50, CCDC57, CCDC66, CCDC83, CCDC85B, CCDC85C, CCDC88C, CCDC91, CCDC92, CCDC93, CCDC97, CCHCR1, CCM2, CCN2,
CCNA2, CCNDBP1, CCP110, CCR8, CCS, CCT6B, CCT7, CD2AP, CDC16, CDC25B, CDC25C, CDC26, CDC34, CDC42, CDC42BPA, CDC42BPB, CDC42BPG, CDC42EP2, CDC42EP4, CDCA4, CDIN1, CDK1, CDK16, CDK18, CDK2,
CDK4, CDK5, CDK5RAP2, CDK6, CDKN1C, CDKN2B, CDKN2C, CDKN2D, CDKN3, CDR2, CDR2L, CDV3, CENPE, CEP104, CEP112, CEP170, CEP192, CEP20, CEP250, CEP55, CEP63, CEP76, CEP78, CEP83, CEP85,
CEP85L, CEP95, CEP97, CERT1, CETN2, CETN3, CFAP100, CFAP298, CFAP36, CFAP418, CFD, CFH, CFHR5, CFI, CFL1, CFL2, CGN, CGNL1, CHAC2, CHEK1, CHKB, CHML, CHMP2A, CHMP2B, CHMP4A,
CHMP4B, CHMP4C, CHMP5, CHMP7, CHN1, CHORDC1, CIAO1, CIAO2A, CIAO2B, CIAO3, CIBAR1, CINP, CIP2A, CIT, CKAP5, CKB, CKS2, CLASP1, CLBA1, CLEC16A, CLEC3B, CLIC1, CLIC3, CLIC4, CLIC6,
CLIP1, CLIP2, CLUH, CMBL, CMIP, CMTR2, CNBP, CNDP1, CNDP2, CNN2, CNOT12, CNOT8, CNTN4, CNTRL, COA4, COASY, COBLL1, COG1, COG2, COG3, COG4, COG5, COG6, COG7, COG8,
COL1A2, COL3A1, COL7A1, COL9A2, COMMD1, COMMD10, COMMD2, COMMD3, COMMD4, COMMD5, COMMD6, COMMD7, COMMD8, COMMD9, COMP, COMT, COPA, COPB1, COPB2, COPE, COPG2, COPRS, COPS2, COPS3, COPS4,
COPS5, COPS6, COPS7A, COPS7B, COPS8, COPZ1, CORO7, CP, CPAP, CPEB2, CPEB3, CPLX1, CPN2, CPNE1, CPNE2, CPNE3, CPNE4, CPNE7, CPSF3, CPTP, CRABP1, CRABP2, CRADD, CRBN, CRIP2,
CRISP3, CRK, CRKL, CROCC, CRPPA, CRTC3, CRYAA, CRYBG3, CRYL1, CRYZ, CRYZL1, CSAD, CSDE1, CSE1L, CSNK1G1, CSNK2A1, CSNK2A2, CSPP1, CSRP1, CSRP3, CSTA, CSTF2T, CSTPP1, CTC1, CTH,
CTNNBIP1, CTPS1, CTPS2, CTTN, CTTNBP2NL, CTU1, CTXN1, CUEDC1, CUL1, CUL2, CUL3, CUL4A, CUL5, CXorf38, CYB5R4, CYFIP1, CYFIP2, CYLD, CYP4Z1, CYREN, CYRIB, CYTH1, CYTH2, CYTH3, DAB2IP,
DALRD3, DAPK3, DARS1, DBNDD1, DCAF10, DCAF11, DCAF6, DCAF7, DCK, DCPH1, DCST1, DCTD, DCTN1, DCTN2, DCTN3, DCTN4, DCTN5, DCTN6, DCTPP1, DCUN1D1, DCXR, DDAH2, DDB1, DDI2, DDT,
DDX19A, DDX43, DEF6, DEMA1, DENND10, DENND1A, DENND1B, DENND3, DENND4A, DENND4B, DENND4C, DENND6A, DENR, DEPDC5, DEPTOR, DESI1, DET1, DGCR6L, DGKA, DGKD, DGKH, DGKQ, DHFR, DHPS, DHRS11,
DHRS12, DHX29, DHX32, DIAPH3, DIP2A, DIP2B, DIP2C, DIS3L, DIS3L2, DLGAP5, DLX1, DMKN, DMPK, DMTN, DMWD, DNAAF10, DNAAF2, DNAAF5, DNAH1, DNAJA1, DNAJA2, DNAJA4, DNAJB2, DNAJB4, DNAJB5,
DNAJC12, DNAJC18, DNAJC22, DNAJC6, DNAJC7, DNAL4, DNM1L, DNPEP, DNPH1, DOC2A, DOCK5, DOK1, DOK7, DPCD, DPH1, DPH2, DPH5, DPP3, DPP8, DPP9, DPYSL2, DPYSL3, DPYSL4, DPYSL5, DRC8,
DRG1, DSP, DST, DSTN, DTD2, DTNBP1, DTWD2, DTX3, DTX3L, DUS2, DUS4L, DUSP12, DUSP14, DUSP23, DUSP3, DUSP9, DUT, DVL2, DVL3, DYM, DYNC1I2, DYNC1LI2, DYNC2H1, DYNC2LI1, DYNLL1,
DYNLL2, DYNLRB1, DYRK1A, DYRK1B, DZANK1, E2F4, E2F5, E4F1, ECD, ECE2, ECM1, ECPAS, EDA, EDARADD, EDC3, EDC4, EDF1, EEF1AKMT2, EEF1D, EEF1G, EEFSEC, EEIG2, EFL1, EHBP1, EHD1,
EHD2, EHD3, EHD4, EID1, EIF1, EIF1AD, EIF2AK1, EIF2AK4, EIF2B3, EIF2B4, EIF2B5, EIF2D, EIF2S1, EIF2S2, EIF2S3, EIF3B, EIF3D, EIF3E, EIF3G, EIF3H, EIF3J, EIF3K, EIF3M, EIF4A1, EIF4E,
EIF4E2, EIF4EBP1, EIF4EBP2, EIF4G1, EIF4G2, EIF4G3, EIF5A2, EIF5B, EIF6, EIPR1, ELMOD3, ELOB, ELOC, ELP2, ELP3, ELP6, EML1, EML2, EML3, EML4, ENAH, ENO1, ENO2, ENOPH1, ENOSF1,
ENSA, EPHX2, EPM2A, EPN1, EPPK1, EPRS1, EPS15, EPS15L1, EPS8, EPS8L1, EPS8L2, ERC1, ERCC6L, ERCC6L2, ERCC8, ERF, ERI3, ERRFI1, ESD, ESPL1, ESPN, ESRP1, ETNK1, ETS2, EVI5,
EVI5L, EVL, EVPL, EXOC1, EXOC2, EXOC3, EXOC4, EXOC5, EXOC6, EXOC6B, EXOC7, EXOC8, EYA2, EZR, FAAP100, FAAP20, FABP5, FABP6, FADD, FAF1, FAHD2A, FAIM, FAM107B, FAM110A, FAM110B,
FAM114A1, FAM114A2, FAM117A, FAM117B, FAM120B, FAM13B, FAM168A, FAM221A, FAM222B, FAM53B, FAM53C, FAM91A1, FANCA, FANCG, FASN, FBLN1, FBP2, FBRSL1, FBXL18, FBXL3, FBXL8, FBXO17, FBXO2, FBXO21, FBXO3,
FBXO30, FBXO31, FBXO4, FBXO43, FBXO44, FBXO45, FBXO5, FBXO6, FBXO7, FBXW11, FBXW5, FBXW9, FCHO1, FCHO2, FCN3, FEM1A, FEM1B, FEM1C, FER, FERMT2, FERRY3, FETUB, FEZ2, FGD3, FGD4,
FGD6, FGF13, FGGY, FHAD1, FHIP1A, FHIP1B, FHIP2A, FHIP2B, FHL1, FHL2, FHL3, FHOD1, FIBP, FIG4, FILIP1L, FKBP15, FKBPL, FLAD1, FLCN, FLII, FLNC, FMN1, FN3KRP, FNBP1, FNBP1L,
FNIP1, FNTA, FOSL1, FOXO1, FOXO3, FPGT, FRMD4A, FSCN1, FSD1, FSD1L, FSTL4, FYCO1, GAB1, GAB2, GABARAP, GABARAPL1, GABARAPL2, GABBR2, GAK, GALE, GALK2, GALM, GALT, GAMT, GAN,
GAPDH, GARS1, GAS2L1, GAS6, GATD1, GBF1, GBP6, GC, GCA, GCFC2, GCLM, GDPGP1, GEM, GEMIN5, GET3, GET4, GFER, GFOD1, GFOD2, GFPT2, GGPS1, GID4, GID8, GIPC1, GIT1,
GLI3, GLRX, GLTP, GLUL, GMDS, GMFB, GMFG, GMIP, GMPPA, GMPPB, GMPR, GMPR2, GNB1L, GNB5, GNE, GNL1, GNPDA1, GNPDA2, GNPNAT1, GOLGA3, GOLPH3L, GOPC, GPD1L, GPHN, GPI,
GPN2, GPN3, GPR137B, GPS1, GPSM1, GPSM2, GPX4, GRB10, GRB7, GRHPR, GRIP1, GRK2, GSK3A, GSK3B, GSKIP, GSN, GSPT1, GSPT2, GSR, GSS, GSTCD, GSTM4, GSTO1, GSTO2, GSTT1,
GTF3A, GTPBP1, GTSE1, GUK1, GYG1, GYS1, GYS2, HABP2, HACE1, HAGH, HAGHL, HAPLN3, HAPSTR1, HAUS1, HAUS2, HAUS5, HAUS7, HAUS8, HBS1L, HDAC10, HDAC4, HDAC6, HDAC7, HDDC2, HDDC3,
HDHD2, HEATR3, HEATR5B, HEBP1, HEBP2, HECA, HECTD1, HECTD4, HECW1, HECW2, HELB, HEMK2, HENMT1, HERC3, HEXD, HGS, HID1, HIF1A, HIF1AN, HIKESHI, HIP1R, HIPK1, HIPK3, HIVEP2, HK2,
HLCS, HMGCS1, HNRNPA1L2, HOMER1, HOMER2, HOMER3, HOOK1, HOOK2, HOOK3, HPCAL1, HPGD, HPRT1, HPS4, HPX, HRG, HROB, HSBP1, HSH2D, HSP90AB1, HSPA12A, HSPA1L, HSPA2, HSPA6, HSPA8, HSPB8,
HSPBAP1, HSPBP1, HTT, HUWE1, HYI, HYKK, HYLS1, HYPK, ICA1L, ID2, ID3, IDE, IDH1, IDI1, IFFO2, IFI35, IFIT5, IFITM3, IFRD1, IFT122, IFT172, IFT22, IFT25, IFT27, IFT38,
IFT43, IFT46, IFT52, IFT54, IFT57, IFT70A, IFT70B, IFT74, IFTAP, IGBP1, IGFBPL1, IGHG3, IKBKB, IL18, IL1RN, ILK, ILRUN, IMPA1, IMPA2, IMPACT, IMPDH1, IMPDH2, INAVA, INPP1, INPP4A,
INPP4B, INPP5B, INPP5E, INPP5J, IPMK, IPO11, IPO13, IPO5, IPO7, IPO8, IQCB1, IQGAP1, IQGAP2, IQGAP3, IQSEC1, IQSEC2, IREB2, IRF5, IRF6, IRF9, IRGQ, IRS1, IRS2, ISG15, ISG20,
ISOC1, IST1, ISYNA1, ITCH, ITFG2, ITIH2, ITIH4, ITPA, ITPK1, ITPKC, ITSN1, IVL, IVNS1ABP, JCHAIN, JMJD4, JOSD2, JPT1, JPT2, KARS1, KATNAL1, KATNAL2, KATNBL1, KATNIP, KAZN, KBTBD11,
KBTBD2, KBTBD4, KBTBD6, KBTBD7, KCNA3, KCNAB1, KCNAB2, KCNH5, KCNK15, KCTD10, KCTD12, KCTD13, KCTD17, KCTD2, KCTD20, KCTD21, KCTD5, KCTD9, KDM8, KEAP1, KHK, KIAA0232, KIAA0513, KIAA0586, KIAA1191,
KICS2, KIF15, KIF16B, KIF1A, KIF21A, KIF27, KIF3A, KIF3B, KIF3C, KIF4B, KIF5A, KIF5B, KIFC3, KLC1, KLC3, KLC4, KLHDC10, KLHDC2, KLHDC4, KLHDC7A, KLHDC9, KLHL11, KLHL13, KLHL15, KLHL20,
KLHL21, KLHL22, KLHL25, KLHL27, KLHL36, KLHL42, KLHL5, KLHL8, KLKB1, KNDC1, KNG1, KNSTRN, KNTC1, KPNA1, KPNA2, KPNA4, KPNA6, KPNB1, KPTN, KRABD5, KRT80, KTI12, KYAT1, KYAT3, KYNU,
L3HYPDH, LACC1, LACTB2, LANCL1, LANCL2, LARS1, LASP1, LATS1, LATS2, LCA5, LCMT1, LCMT2, LCP1, LDHA, LDHB, LDOC1, LGALS1, LGALS3, LGALSL, LHPP, LIG4, LIMD1, LIMD2, LIMK1, LIMK2,
LIMS1, LIPE, LLGL1, LMCD1, LNX1, LONRF2, LPP, LRATD1, LRATD2, LRBA, LRCH3, LRG1, LRP4, LRRC14, LRRC20, LRRC28, LRRC45, LRRC46, LRRC57, LRRFIP1, LRRFIP2, LSM12, LSM3, LTA4H, LTBP4,
LTN1, LTO1, LTV1, LUM, LURAP1L, LXN, LYSMD1, LYSMD2, LYST, LZIC, LZTR1, MACC1, MACF1, MACIR, MACROD2, MAD2L1, MAD2L1BP, MAEA, MAF1, MAGEB1, MAGED1, MAGEE1, MAGEF1, MAGI3, MAGOH,
MAN2C1, MAP10, MAP1A, MAP1S, MAP2, MAP2K2, MAP2K3, MAP2K7, MAP3K2, MAP3K3, MAP3K6, MAP4K3, MAP4K5, MAPDA, MAPK1, MAPK11, MAPK13, MAPK14, MAPK15, MAPK1IP1L, MAPK3, MAPK6, MAPK7, MAPK8, MAPK9,
MAPKAP1, MAPKAPK2, MAPKAPK3, MAPKAPK5, MAPRE1, MAPRE2, MAPRE3, MAPT, MARCKSL1, MARK3, MARK4, MARS1, MARVELD1, MASP1, MAST3, MAST4, MATK, MB21D2, MBLAC1, MBNL3, MBP, MBTPS2, MCRIP1, MCRIP2, MCTS1,
MDH1, MDM4, MEA1, MEAK7, MELK, METAP1, METAP2, METTL13, METTL25, METTL25B, METTL26, METTL5, METTL6, MEX3B, MEX3C, MFHAS1, MGLL, MIA2, MICAL3, MICALL1, MID1IP1, MID2, MIEN1, MIF, MIF4GD,
MINDY1, MINDY2, MINDY3, MINDY4, MIPOL1, MIS18A, MITD1, MKLN1, MKNK1, MKNK2, MKRN2, MLF1, MLKL, MLPH, MLST8, MLX, MLXIP, MLXIPL, MMACHC, MMADHC, MMS19, MOB2, MOB3A, MOCOS, MOCS2,
MOCS3, MON1A, MON1B, MON2, MORN2, MPHOSPH9, MPI, MPST, MRFAP1L1, MROH1, MRTFA, MRTFB, MSANTD2, MSRA, MSX2, MTF1, MTHFD1, MTHFR, MTHFS, MTMR1, MTMR11, MTMR12, MTMR2, MTMR4, MTOR,
MTR, MTRR, MTSS1, MTURN, MVB12A, MVB12B, MVK, MXD1, MXD4, MYCBP, MYH14, MYH9, MYL6B, MYL7, MYL9, MYLK, MYO10, MYO1E, MYO5A, MYO6, MYO9A, MYO9B, MZT1, MZT2A, N4BP1,
N4BP2, NAA15, NAA16, NAA20, NAA25, NAA30, NAA35, NAA38, NAA50, NAA80, NACA2, NADK, NAGK, NANP, NAP1L1, NAP1L4, NAPG, NARF, NARS1, NAT1, NAT9, NATD1, NAV1, NAV2, NAXD,
NBEAL1, NBEAL2, NCALD, NCAPD2, NCAPG, NCAPH, NCCRP1, NCDN, NCK1, NCK2, NCKAP1, NCKAP5L, NCOA1, NCOA4, NDC80, NDE1, NDEL1, NDOR1, NDRG1, NDRG2, NDRG3, NDRG4, NDUFB2, NEBL, NECAB1,
NECAP1, NECAP2, NEDD1, NEDD4, NEDD4L, NEK11, NEK6, NEK7, NEK9, NEMF, NES, NETO1, NF1, NFATC1, NFATC3, NFE2L2, NFKBIA, NFKBIB, NFKBIE, NGEF, NGLY1, NHEJ1, NHERF1, NHLRC2, NHSL1,
NIF3L1, NIN, NIT1, NIT2, NKIRAS2, NLN, NMD3, NME7, NMI, NMRAL1, NMRK1, NMT1, NMT2, NOAZFP, NOB1, NOL3, NOXA1, NPEPPS, NPHP3, NPRL2, NPRL3, NQO1, NQO2, NR1D1, NR1D2,
NR2C2AP, NR3C1, NRBF2, NSMF, NT5C, NT5C3B, NT5DC1, NTMT1, NTPCR, NUB1, NUBP1, NUBP2, NUDC, NUDCD1, NUDCD2, NUDCD3, NUDT12, NUDT14, NUDT16, NUDT18, NUDT2, NUDT22, NUDT3, NUDT4, NUDT5,
NUDT9, NUF2, NUP214, NUP37, NUP43, NUP62, NUP88, NXN, NYNRIN, OAF, OARD1, OAS3, OAZ2, OBSCN, OBSL1, OCRL, ODC1, OFD1, OGA, OGFOD2, OGFRL1, OGT, OLFM2, OPHN1, OPLAH,
OPTN, ORMDL3, OSBP2, OSBPL1A, OSBPL6, OSBPL7, OSCP1, OSER1, OSGEP, OSGIN2, OSTF1, OTUB1, OTUB2, OTUD1, OTUD3, OTUD4, OTUD6B, OVCA2, PA2G4, PAAF1, PACS1, PACSIN1, PACSIN2, PADI2, PAFAH1B1,
PAFAH1B3, PAIP1, PAK1, PAK2, PAK3, PAK4, PAK6, PALLD, PAN2, PAN3, PANK1, PANK2, PANK3, PANK4, PARD3, PARG, PARP12, PARP14, PARP4, PARP9, PARPBP, PARVA, PASK, PATL1, PAWR,
PAXX, PBK, PBLD, PCBD1, PCBD2, PCBP1, PCBP2, PCBP3, PCDH9, PCID2, PCMT1, PCMTD1, PCMTD2, PCOLCE, PCP4, PCYT2, PDCD2, PDCD2L, PDCD5, PDCD6, PDCD6IP, PDCL3, PDE4D, PDE6D, PDGFA,
PDLIM2, PDLIM5, PDLIM7, PDRG1, PDXDC1, PDXP, PDZD11, PDZK1, PDZRN3, PEA15, PEBP1, PEF1, PELO, PEPD, PEX19, PEX5, PEX7, PFDN4, PFDN5, PFDN6, PFKFB2, PFKFB4, PFKL, PFKM, PFKP,
PFN1, PFN2, PGAM1, PGGHG, PGGT1B, PGK1, PGK2, PGLS, PGLYRP2, PGM1, PGM2L1, PGM3, PGM5, PGP, PGPEP1, PGR, PHACTR2, PHACTR4, PHETA1, PHETA2, PHKA1, PHLDA1, PHLDA2, PHLDA3, PHLDB3,
PHLPP1, PHLPP2, PHOSPHO2, PHPT1, PHYKPL, PICALM, PIH1D1, PIK3C2A, PIK3C2B, PIK3C3, PIK3CA, PIK3CB, PIK3R3, PIK3R4, PIKFYVE, PIN4, PIP4K2A, PIP4K2B, PIP4K2C, PIR, PITHD1, PITPNA, PITPNC1, PITPNM1, PJA1,
PJA2, PKIB, PKIG, PKLR, PKN1, PLAA, PLAAT3, PLCB1, PLCB3, PLCG1, PLCXD3, PLEK2, PLEKHA1, PLEKHA2, PLEKHA8, PLEKHB1, PLEKHF1, PLEKHF2, PLEKHG5, PLEKHH2, PLEKHJ1, PLEKHM2, PLEKHO2, PLEKHS1, PLIN5,
PLP1, PLPBP, PLS1, PLS3, PM20D2, PMM1, PMM2, PNMA1, PNMA2, PNP, POC5, POF1B, POLE4, POLI, POLR1C, POLR1D, POLR2H, POLR3K, POMP, PON1, POP7, POT1, POTEI, POTEJ, PPA1,
PPCDC, PPCS, PPFIA1, PPFIA3, PPFIBP2, PPIA, PPID, PPIL1, PPIL3, PPIP5K2, PPL, PPM1B, PPM1E, PPM1F, PPP1CA, PPP1CB, PPP1R11, PPP1R12A, PPP1R12B, PPP1R12C, PPP1R13B, PPP1R13L, PPP1R14C, PPP1R2, PPP1R21,
PPP1R35, PPP1R37, PPP1R3D, PPP1R7, PPP2CB, PPP2R1A, PPP2R1B, PPP2R2A, PPP2R3A, PPP2R3B, PPP2R5B, PPP2R5C, PPP3CA, PPP3CC, PPP3R1, PPP4C, PPP5C, PPP6C, PPP6R1, PPP6R2, PPP6R3, PRDM11, PRDX1, PRDX2, PRDX5,
PREP, PREPL, PRIMPOL, PRKAB1, PRKAB2, PRKACA, PRKACB, PRKACG, PRKAG2, PRKAR1A, PRKAR1B, PRKAR2A, PRKAR2B, PRKCA, PRKCD, PRKCE, PRKCZ, PRKD3, PRMT2, PRMT3, PRMT5, PRMT7, PRMT8, PRMT9, PROC,
PROCR, PROS1, PROSER2, PROSER3, PRPS1, PRPS2, PRPSAP1, PRPSAP2, PRR15, PRR15L, PRR5, PRRC1, PRRX2, PRTFDC1, PRXL2B, PSD3, PSD4, PSKH1, PSMA1, PSMA5, PSMA7, PSMB1, PSMB10, PSMC1, PSMC6,
PSMD10, PSMD4, PSMD5, PSMD6, PSMD9, PSME1, PSME2, PSMF1, PSMG1, PSMG2, PSPH, PSRC1, PSTK, PSTPIP2, PTAR1, PTEN, PTER, PTGR1, PTK6, PTP4A2, PTPA, PTPN11, PTPN12, PTPN14, PTPN18,
PTPN6, PTRHD1, PTS, PTTG1, PXK, PYCR3, PYGB, PYGL, PYGM, PZP, QARS, QNG1, QPRT, QTGAL, QTRT1, QTRT2, R3HCC1L, R3HDM1, R3HDM2, R3HDM4, RAB37, RAB3GAP1, RAB3GAP2, RAB3IP, RAB40C,
RABEP1, RABEP2, RABEPK, RABIF, RABL6, RAC1, RAD51, RAD51C, RAE1, RALBP1, RALGAPA1, RALGAPA2, RALGAPB, RAN, RANBP10, RANBP17, RANBP9, RANGAP1, RAP1GAP2, RAPGEF1, RAPGEF2, RARG, RARS1, RASA2, RASAL1,
RASAL2, RASGRP1, RASSF1, RASSF7, RB1CC1, RBBP9, RBKS, RBM38, RBP1, RBP4, RBP7, RBPMS, RBSN, RBX1, RCAN1, RCAN3, RCBTB1, RCCD1, RDX, RELA, RELCH, REPS1, REPS2, RERG, REX1BD,
REXO2, RFK, RFX2, RGL2, RGP1, RGS10, RGS12, RGS3, RHOA, RHOBTB1, RHPN1, RHPN2, RIC8A, RIC8B, RIDA, RILPL1, RIMOC1, RIN1, RIN2, RIN3, RIOK1, RIOK3, RIPK1, RIT1, RLIG1,
RMC1, RMI2, RMND5A, RMND5B, RNASE4, RNASEH2A, RNF123, RNF126, RNF135, RNF14, RNF144B, RNF146, RNF150, RNF166, RNF181, RNF187, RNF213, RNF25, RNF31, RNF34, RNF41, RNF44, RNF7, RNH1, RNLS,
RNPEP, RNPEPL1, RO60, ROCK1, ROCK2, RPAP1, RPAP2, RPAP3, RPE, RPGR, RPIA, RPS6KA3, RPS6KB1, RPS6KB2, RPS6KC1, RPUSD1, RRAGD, RRM2, RRM2B, RRN3, RSU1, RTCA, RTL1, RTTN, RUFY1,
RUFY3, RUNX2, RUVBL1, RUVBL2, RWDD1, RWDD3, RWDD4, S100A10, S100A11, S100A16, S100A2, S100A4, S100A6, S100A9, SAC3D1, SACK1D, SACS, SAMD11, SAMD12, SAMD9, SAMTOR, SAPCD2, SAR1A, SAR1B, SARS1,
SCIN, SCLT1, SCN7A, SCOC, SCRN2, SCRN3, SCYL2, SDCBP, SDCBP2, SDSL, SEC13, SEC14L1, SEC14L2, SEC23B, SEC24A, SEC24B, SEC24C, SEC31A, SEL1L3, SELENBP1, SEMA6A, SENP8, SEPHS2, SEPSECS, SEPTIN11,
SEPTIN2, SEPTIN3, SEPTIN5, SEPTIN6, SEPTIN7, SEPTIN8, SEPTIN9, SERF2, SERGEF, SERPINA10, SERPINA4, SERPINA6, SERPINA7, SERPINB1, SERPINB5, SERPINB6, SERPINB9, SERPINC1, SERPIND1, SERPINF1, SERPING1, SESN2, SESTD1, SETD3, SETD4,
SETDB1, SFN, SGF29, SGSM2, SGTB, SH2B1, SH2B2, SH2D3A, SH2D4A, SH3BGR, SH3BGRL, SH3BGRL2, SH3BGRL3, SH3BP2, SH3BP5, SH3BP5L, SH3GL1, SH3GLB1, SH3KBP1, SH3PXD2B, SH3RF1, SH3YL1, SHARPIN, SHB, SHC1,
SHCBP1, SHFL, SHKBP1, SHMT1, SHROOM1, SHTN1, SIAH1, SIAH2, SIK1, SIK2, SIK3, SIKE1, SIPA1, SIRT2, SIRT5, SKA3, SKAP2, SKIC8, SKP1, SLAIN2, SLC7A6OS, SLK, SLPI, SMAD1, SMAD2,
SMAD3, SMAD4, SMAD5, SMC2, SMC4, SMCR8, SMG1, SMG5, SMG7, SMG8, SMG9, SMIM8, SMS, SMUG1, SMURF1, SMURF2, SMYD2, SMYD3, SMYD4, SNAPIN, SND1, SNRK, SNRNP25, SNX10, SNX12,
SNX15, SNX17, SNX18, SNX24, SNX29, SNX33, SNX8, SNX9, SOCS2, SOCS6, SOD1, SORBS1, SORBS3, SORD, SOS2, SOWAHC, SOX18, SP140L, SPA17, SPAG1, SPAG5, SPAG9, SPAST, SPATA2, SPATA2L,
SPATA33, SPC24, SPDL1, SPECC1L, SPEF2, SPG11, SPIN3, SPIRE2, SPR, SPRR3, SPSB2, SPTA1, SRGAP1, SRI, SRM, SRP19, SRP54, SRRD, SRXN1, SSH2, SSH3, SSU72, STAM, STAM2, STAMBPL1,
STAP2, STARD10, STAT2, STAT5B, STIL, STIP1, STK10, STK11, STK17A, STK17B, STK24, STK25, STK32C, STK38, STK38L, STK4, STK40, STMN1, STOX2, STRA13, STRADA, STRAP, STRIP1, STRIP2, STRN3,
STUB1, STX1A, STXBP1, STXBP2, STXBP4, STXBP5, STYX, SUFU, SUGT1, SULT1A1, SUSD6, SVBP, SWAP70, SWSAP1, SYNJ1, SYNJ2, SYNRG, SZRD1, SZT2, TAB1, TAB2, TAB3, TACC3, TAF7, TAF9,
TAGLN3, TALDO1, TANC1, TANC2, TANGO2, TANK, TAOK1, TAOK3, TARS3, TATDN1, TATDN3, TAX1BP3, TBC1D1, TBC1D10B, TBC1D13, TBC1D14, TBC1D15, TBC1D21, TBC1D22A, TBC1D22B, TBC1D23, TBC1D24, TBC1D25, TBC1D4, TBC1D8,
TBC1D9, TBCA, TBCC, TBCE, TBCEL, TBCK, TBK1, TBKBP1, TBPL1, TCAF1, TCAF2, TCEANC, TCF4, TCFL5, TCHP, TCP11L1, TDRD7, TECPR1, TECPR2, TEDC1, TEN1, TESK2, TESMIN, TEX30, TEX9,
TFDP1, TFE3, TFEB, TFF3, TFG, TGDS, TGFBRAP1, TGM3, TGS1, THADA, THBS4, THG1L, THOC3, THOP1, THTPA, TIFA, TIGAR, TIPRL, TJP2, TJP3, TK1, TKT, TKTL2, TLE2, TLN2,
TM2D2, TMA7, TMCO4, TMCO6, TMED8, TMEM263, TMOD1, TMOD2, TMOD3, TMSB10, TMSB4X, TNFAIP1, TNFAIP2, TNFAIP8, TNIK, TNIP2, TNK1, TNK2, TNKS, TNKS2, TNPO1, TNPO2, TNPO3, TNRC6B, TNRC6C,
TNS3, TOB1, TOGARAM1, TOM1, TOM1L1, TOM1L2, TOMM34, TP53BP2, TP53I3, TPD52L1, TPI1, TPK1, TPM2, TPMT, TPPP, TPPP3, TPRKB, TRADD, TRAF2, TRAF3, TRAF3IP2, TRAF4, TRAF5, TRAF6, TRAF7,
TRAFD1, TRAK2, TRAPPC1, TRAPPC10, TRAPPC12, TRAPPC13, TRAPPC5, TRAPPC6A, TRAPPC6B, TRIM16L, TRIM21, TRIM23, TRIM25, TRIM3, TRIM36, TRIM37, TRIM5, TRIM59, TRIM62, TRIOBP, TRIP10, TRIP13, TRIP4, TRMO, TRMT11,
TRMT112, TRMT44, TRNT1, TROAP, TSC1, TSC22D1, TSC22D3, TSC22D4, TSLIG1, TSLIG3C, TSN, TSPYL2, TSPYL4, TSR2, TSR3, TSTD1, TSTD2, TTC1, TTC21B, TTC28, TTC38, TTC39A, TTC39B, TTC39C, TTC4,
TTC5, TTC9, TTK, TTL, TTLL12, TTPAL, TUBAL3, TUBB, TUBB1, TUBB2A, TUBB6, TUBB8, TUBD1, TUBGCP3, TUFT1, TULP4, TUSC2, TWF1, TWF2, TXN, TXNDC17, TXNDC9, TXNL1, TXNRD1, TXNRD3,
TYMS, TYW3, TYW5, UACA, UAP1, UAP1L1, UBA3, UBA5, UBA6, UBAC1, UBALD1, UBALD2, UBAP1, UBAP2L, UBE2B, UBE2C, UBE2D3, UBE2D4, UBE2E1, UBE2E3, UBE2F, UBE2H, UBE2I, UBE2K, UBE2L6,
UBE2M, UBE2N, UBE2Q2, UBE2R2, UBE2S, UBE2V2, UBE2Z, UBE3C, UBE3D, UBE4B, UBL4A, UBL5, UBP1, UBQLN1, UBQLN2, UBQLN4, UBR1, UBR2, UBR3, UBXN1, UBXN2A, UBXN2B, UBXN6, UCHL5, UCK1,
UCK2, UCKL1, UEVLD, UFC1, UFM1, UFSP1, UGT2B28, ULK1, UMAD1, UMPS, UNC119, UNC119B, UNC13B, UNC13D, UNC45A, UNKL, UPF2, UPRT, URM1, UROS, USO1, USP13, USP14, USP15, USP16,
USP18, USP19, USP25, USP27X, USP34, USP35, USP38, USP4, USP53, USP6, USP8, USP9X, UVRAG, UXT, VAC14, VARS1, VASH1, VASP, VAT1, VAT1L, VAV2, VAV3, VCL, VCP, VCPIP1,
VIL1, VIPR1, VPS13C, VPS13D, VPS25, VPS26A, VPS26B, VPS26C, VPS28, VPS29, VPS33B, VPS35, VPS35L, VPS36, VPS37A, VPS37C, VPS37D, VPS39, VPS4A, VPS4B, VPS50, VPS51, VPS52, VPS53, VPS54,
VPS8, VPS9D1, WASF1, WASF2, WASF3, WASHC2A, WASHC2C, WASHC3, WASHC4, WASHC5, WASL, WBP2, WDCP, WDFY2, WDR1, WDR13, WDR19, WDR26, WDR35, WDR44, WDR45, WDR45B, WDR47, WDR53, WDR54,
WDR59, WDR7, WDR73, WDR77, WDR81, WDR91, WDSUB1, WDTC1, WHAMM, WHRN, WIPF1, WIPF2, WIPI1, WNK1, WNK2, WRAP53, WRAP73, WSB1, WSB2, WWC1, WWC3, XIAP, XPNPEP1, XPO1, XPO4,
XPO5, XPO6, XPO7, XPOT, XRCC3, XYLB, YAE1, YARS1, YDJC, YKT6, YPEL5, YRDC, YTHDF2, YWHAB, YWHAE, YWHAG, YWHAH, YWHAQ, YWHAZ, ZBED8, ZBED8L, ZC2HC1A, ZC3H12C, ZC3HAV1L, ZCCHC14,
ZCCHC2, ZDHHC23, ZER1, ZFAND1, ZFAND2A, ZFAND5, ZFAND6, ZFP36L2, ZFYVE16, ZFYVE19, ZFYVE21, ZFYVE26, ZFYVE28, ZFYVE9, ZGRF1, ZKSCAN3, ZMYM5, ZMYND19, ZNF121, ZNF283, ZNF35, ZNF415, ZNF449, ZNF511, ZNF550,
ZNF598, ZNF613, ZNF706, ZNF726, ZNF766, ZNF81, ZNF85, ZNF852, ZNF891, ZNFX1, ZNG1B, ZNRD2, ZNRF2, ZPR1, ZSWIM6, ZSWIM7, ZUP1, ZWILCH, ZWINT, ZYX
